Agenesis of the diaphragm
Homo sapiens, Human Phenotype Ontology gene annotations

Congenital lack, i.e., aplasia of the diaphragm.

Identifier: HP:0008986
Synonyms: Absent diaphragm
Parent terms: is a Aplasia/Hypoplasia of the diaphragm

Genes with this phenotype in their diseases (1):
- HYLS1 (HYLS1 centriolar and ciliogenesis associated): hydrolethalus syndrome 1 (OMIM:236680)
